Organism: Rattus norvegicus
Source: Gene Ontology annotations
Aspect: cellular component
Evidence codes: IBA biological aspect of ancestor

Genes annotated directly (3):
- Sec61gl2: part of, IBA
- Sec61g: part of, IBA
- Sec61gl4: part of, IBA

GO term: Ssh1 translocon complex
A translocon complex that contains a core heterotrimer of alpha, beta and gamma subunits, and may contain additional proteins (translocon-associated proteins or TRAPs); in budding yeast the core proteins are Ssh1p, Sbh2p, and Sss1p. The Ssh1 translocon complex is involved in the cotranslational pathway of protein transport across the ER membrane, and recognizes proteins bearing strongly hydrophobic signal sequences.
Identifier: GO:0071261
Parent terms: is a translocon complex
